MDN1
Homo sapiens, miEAA, NPInter mature

microRNAs (2):
- hsa-miR-186-3p
- hsa-miR-642a-5p
